Organism: Homo sapiens
Source: Enrichr library Rare Diseases AutoRIF Gene Lists
Set type: genes associated with a disease
Resource: https://amp.pharm.mssm.edu/geneshot/

Genes (103):
- CD4 (CD4 molecule)
- EPCAM (epithelial cell adhesion molecule)
- CRP (C-reactive protein)
- CD5 (CD5 molecule)
- ABCB1 (ATP binding cassette subfamily B member 1)
- IL10 (interleukin 10)
- KY (kyphoscoliosis peptidase)
- STK11 (serine/threonine kinase 11)
- RHO (rhodopsin)
- TP53 (tumor protein p53)
- CYP3A4 (cytochrome P450 family 3 subfamily A member 4)
- NODAL (nodal growth differentiation factor)
- MPO (myeloperoxidase)
- SOX9 (SRY-box transcription factor 9)
- APC (APC regulator of Wnt signaling pathway)
- ERBB2 (erb-b2 receptor tyrosine kinase 2)
- ABCG2 (ATP binding cassette subfamily G member 2 (JR blood group))
- GDA (guanine deaminase)
- PCNA (proliferating cell nuclear antigen)
- CCS (copper chaperone for superoxide dismutase)
- MKI67 (marker of proliferation Ki-67)
- PDGFRA (platelet derived growth factor receptor alpha)
- ALK (ALK receptor tyrosine kinase)
- ESD (esterase D)
- EGF (epidermal growth factor)
- NFE2L2 (NFE2 like bZIP transcription factor 2)
- GEM (GTP binding protein overexpressed in skeletal muscle)
- CGA (glycoprotein hormones, alpha polypeptide)
- PMS2 (PMS1 homolog 2, mismatch repair system component)
- GNAS (GNAS complex locus)
- BRAF (B-Raf proto-oncogene, serine/threonine kinase)
- LGR5 (leucine rich repeat containing G protein-coupled receptor 5)
- MLH1 (mutL homolog 1)
- MYC (MYC proto-oncogene, bHLH transcription factor)
- CDKN2A (cyclin dependent kinase inhibitor 2A)
- KIT (KIT proto-oncogene, receptor tyrosine kinase)
- CDX1 (caudal type homeobox 1)
- NOS2 (nitric oxide synthase 2)
- FAP (fibroblast activation protein alpha)
- FOXP3 (forkhead box P3)
- PHIP (PHIP subunit of CUL4-Ring ligase complex)
- CDX2 (caudal type homeobox 2)
- HP (haptoglobin)
- COIL (coilin)
- STAT3 (signal transducer and activator of transcription 3)
- IL17C (interleukin 17C)
- REN (renin)
- MSH2 (mutS homolog 2)
- KRAS (KRas proto-oncogene, GTPase)
- VDR (vitamin D receptor)
- MSH6 (mutS homolog 6)
- ITCH (itchy E3 ubiquitin protein ligase)
- CYP3A5 (cytochrome P450 family 3 subfamily A member 5)
- CCND1 (cyclin D1)
- TCF4 (transcription factor 4)
- MEN1 (menin 1)
- PTGS2 (prostaglandin-endoperoxide synthase 2)
- GAN (gigaxonin)
- PTEN (phosphatase and tensin homolog)
- PIK3CA (phosphatidylinositol-4,5-bisphosphate 3-kinase catalytic subunit alpha)
- HEBP1 (heme binding protein 1)
- BCL2 (BCL2 apoptosis regulator)
- CYP1A1 (cytochrome P450 family 1 subfamily A member 1)
- BRCA2 (BRCA2 DNA repair associated)
- ATOH1 (atonal bHLH transcription factor 1)
- CDKN1B (cyclin dependent kinase inhibitor 1B)
- CEACAM5 (CEA cell adhesion molecule 5)
- ABCC2 (ATP binding cassette subfamily C member 2)
- SMAD4 (SMAD family member 4)
- TGFB1 (transforming growth factor beta 1)
- PGP (phosphoglycolate phosphatase)
- CD79A (CD79a molecule)
- NF1 (neurofibromin 1)
- SOX10 (SRY-box transcription factor 10)
- HGD (homogentisate 1,2-dioxygenase)
- VEGFA (vascular endothelial growth factor A)
- MYD88 (MYD88 innate immune signal transduction adaptor)
- MUC5AC (mucin 5AC, oligomeric mucus/gel-forming)
- BAX (BCL2 associated X, apoptosis regulator)
- CDKN1A (cyclin dependent kinase inhibitor 1A)
- MUC1 (mucin 1, cell surface associated)
- BAD (BCL2 associated agonist of cell death)
- VIP (vasoactive intestinal peptide)
- MUC6 (mucin 6, oligomeric mucus/gel-forming (gene/pseudogene))
- CASP3 (caspase 3)
- TLR4 (toll like receptor 4)
- BMI1 (BMI1 proto-oncogene, polycomb ring finger)
- ATM (ATM serine/threonine kinase)
- MTOR (mechanistic target of rapamycin kinase)
- CD44 (CD44 molecule (IN blood group))
- SRI (sorcin)
- POLE (DNA polymerase epsilon, catalytic subunit)
- MUC2 (mucin 2, oligomeric mucus/gel-forming)
- SRC (SRC proto-oncogene, non-receptor tyrosine kinase)
- NMS (neuromedin S)
- CD34 (CD34 molecule)
- CTNNB1 (catenin beta 1)
- TG (thyroglobulin)
- EGFR (epidermal growth factor receptor)
- ANG (angiogenin)
- BCR (BCR activator of RhoGEF and GTPase)
- TNF (tumor necrosis factor)
- ARC (activity regulated cytoskeleton associated protein)

Gene set: Small intestine cancer
